# ascaroside biosynthesis variant

Organism: Caenorhabditis elegans
Source: WormBase phenotype annotations

The production or regulation of ascaroside molecule populations differs from that of control animals.

Genes whose perturbation gives this phenotype (5):
- acox-1.1 (Acyl-coenzyme A oxidase acox-1.1): (allele) WBPaper00040624
- acox-1.2 (Acyl-coenzyme A oxidase acox-1.2): (allele) WB:WBVar00682209
- daf-22 (Non-specific lipid-transfer protein-like 2): (allele) WBPaper00040624
- dhs-28 (Ketoreductase domain-containing protein): (allele) WBPaper00040624
- maoc-1 (MaoC-like domain-containing protein): (allele) WBPaper00040624

Further genes annotated to more specific terms (1):
- acox-1.3 (Acyl-coenzyme A oxidase acox-1.3)

Identifier: WBPhenotype:0002051
Parent terms: is a organism homeostasis metabolism variant
Child terms with annotated genes: ascaroside biosynthesis defective (4)
